Organism: Caenorhabditis elegans
Source: WormEnrichr library Anatomic Associations WormBase 2018
Set type: genes associated with an anatomical structure

Genes (40):
pxf-1 glr-1 hlh-16 glr-5 unc-103 lgc-58 vab-8 acr-16 unc-47 gbb-1 ntr-2 grk-2 ace-4 rig-1 acr-15 msi-1 unc-9 cho-1 goa-1 rig-6 lad-2 unc-42 ctbp-1 ast-1 ceh-24
flp-22 unc-17 trp-1 unc-7 acc-1 lgc-57 magi-1 rig-5 add-1 wrk-1 casy-1 lgc-55 egl-4 efn-2 ace-3

Gene set: SMD(WBbt:0005353)
